# GOMF_CAMP_BINDING

Organism: Mus musculus
Source: MSigDB 2026.2.Mm, GO molecular function

cAMP binding

Members (22):
- Cnbd2 (cyclic nucleotide binding domain containing 2)
- Cnga1 (cyclic nucleotide gated channel alpha 1)
- Cngb1 (cyclic nucleotide gated channel beta 1)
- Gm45837
- Hcn1 (hyperpolarization activated cyclic nucleotide gated potassium channel 1)
- Nme3 (NME/NM23 nucleoside diphosphate kinase 3)
- Pde10a (phosphodiesterase 10A)
- Pde1c (phosphodiesterase 1C)
- Pde4a (phosphodiesterase 4A, cAMP specific)
- Pde4b (phosphodiesterase 4B, cAMP specific)
- Pde4d (phosphodiesterase 4D, cAMP specific)
- Popdc1 (popeye domain cAMP effector 1)
- Popdc2 (popeye domain containing 2)
- Popdc3 (popeye domain containing 3)
- Prkar1a (protein kinase, cAMP dependent regulatory, type I, alpha)
- Prkar1b (protein kinase, cAMP dependent regulatory, type I beta)
- Prkar2a (protein kinase, cAMP dependent regulatory, type II alpha)
- Prkar2b (protein kinase, cAMP dependent regulatory, type II beta)
- Rapgef2 (Rap guanine nucleotide exchange factor (GEF) 2)
- Rapgef3 (Rap guanine nucleotide exchange factor (GEF) 3)
- Rapgef4 (Rap guanine nucleotide exchange factor (GEF) 4)
- Rapgefl1 (Rap guanine nucleotide exchange factor (GEF)-like 1)

Exact source: GO:0030552
